Organism: Homo sapiens
Source: MSigDB 2026.2.Hs, GO biological process

Members (9):
- GATA5 (GATA binding protein 5)
- BMP2 (bone morphogenetic protein 2)
- ROBO2 (roundabout guidance receptor 2)
- DKK1 (dickkopf Wnt signaling pathway inhibitor 1)
- SIX1 (SIX homeobox 1)
- MESP1 (mesoderm posterior bHLH transcription factor 1)
- ROBO1 (roundabout guidance receptor 1)
- BMP4 (bone morphogenetic protein 4)
- POU5F1 (POU class 5 homeobox 1)

Set: GOBP_ORGAN_INDUCTION
organ induction
Exact source: GO:0001759
